Organism: Drosophila melanogaster
Source: Alliance of Genome Resources curated wild-type expression

Genes expressed here (6):
- how (held out wings): (third instar larval stage, in situ reporter) PMID:16407545
- rost (rolling stone): (embryonic stage 13, in situ reporter) PMID:9230076
- Pax (Paxillin): (third instar larval stage, immunohistochemistry) PMID:12842007
- Crk (Crk oncogene): (embryonic stage 16, northern) PMID:10072777
- mys (myospheroid): (third instar larval stage, immunohistochemistry) PMID:12842007
- ab (abrupt): (embryonic stage 17, in situ reporter) PMID:7498790

Further genes annotated to more specific terms (68):
Amnionless, aos, bab1, bab2, beat-IIa, betaTub85D, bin, bwa, Cdep, CG11771, CG13185, CG13506, CG14687, CG17124, CG33217, CG4882, CG5033, CG5989, CG7655, CG9416, CG9837, Dg, disco-r, Dys, ECSIT,
egl, for, Grip, Hand, hid, HLH54F, KrT95D, mbc, Mccc2, Mef2, meso18E, mew, mib2, Mipp1, Mkp3, Mp20, mRpS31, NetA, NetB, Noc1, Noc2, Non3, Nrt, Pdp, PH4alphaSG1,
pnt, qm, Reg-2, Reg-5, RhoGAP19D, RunxA, Shal, sing, slow, sn, Tab2, Tasp1, tey, Tsp, vig, vn, wgn, wls

Structure: visceral muscle fiber
Muscle fiber of visceral muscles. It is uninucleate and the contractile material packs the whole fiber.
Identifier: FBbt:00005075
Parent terms: is a visceral muscle cell; is a mesodermal derivative
Child terms with annotated genes: longitudinal intestinal visceral muscle fiber (43); circular intestinal visceral muscle fiber (36)
